negative regulation of hypoxia-induced intrinsic apoptotic signaling pathway
Mus musculus, Gene Ontology annotations

Any process that stops, prevents or reduces the frequency, rate or extent of hypoxia-induced intrinsic apoptotic signaling pathway.

Identifier: GO:1903298
Synonyms: down regulation of intrinsic apoptotic signaling pathway in response to hypoxia; down-regulation of intrinsic apoptotic signaling pathway in response to hypoxia; downregulation of intrinsic apoptotic signaling pathway in response to hypoxia; negative regulation of hypoxic stress-induced intrinsic apoptotic signaling pathway; negative regulation of intrinsic apoptotic signaling pathway in response to hypoxia
Parent terms: is a negative regulation of cellular response to hypoxia; is a regulation of hypoxia-induced intrinsic apoptotic signaling pathway; is a negative regulation of intrinsic apoptotic signaling pathway
Regulates: negatively regulates intrinsic apoptotic signaling pathway in response to hypoxia
Aspect: biological process
Evidence codes: IBA biological aspect of ancestor; IEA electronic annotation; IMP mutant phenotype; ISO sequence orthology; ISS sequence or structural similarity

Genes annotated directly (8):
- Nol3 (nucleolar protein 3 (apoptosis repressor with CARD domain)): involved in, ISS; ISO
- Hyou1 (hypoxia up-regulated 1): involved in, IBA; ISO; IEA
- Kdm6a (lysine (K)-specific demethylase 6A): involved in, ISO; IEA
- Pink1 (PTEN induced putative kinase 1): involved in, IMP (occurs in fibroblast; occurs in primary neuron (sensu Teleostei)) PMID:24553947
- Tmbim6 (transmembrane BAX inhibitor motif containing 6): involved in, IEA; ISO
- Pik3cb (phosphatidylinositol-4,5-bisphosphate 3-kinase catalytic subunit beta): involved in, IMP (occurs in cardiac muscle cell) PMID:30496354
- Eno1 (enolase 1, alpha non-neuron): involved in, ISO
- Map2k1 (mitogen-activated protein kinase kinase 1): involved in, ISO; IEA
